# campaniform sensillum of dorsal radius

Organism: Drosophila melanogaster
Source: FlyBase phenotype annotations (phenotypic class, or the anatomical structure affected)

Campaniform sensillum found on the dorsal side of the radial vein of the adult wing.

Genes whose perturbation gives this phenotype (11):
- ab (abrupt): ab<M1> PMID:28305413; ab<1> PMID:28305413; ab<1> PMID:7498790
- ara (araucan): ara<DFM3> PMID:8620542
- Cul3 (Cullin 3): Cul3<gft2> (ectopic, somatic clone) PMID:15511641; Cul3<06430> (ectopic, somatic clone) PMID:15511641
- fu (fused): fu<1> (somatic clone) PMID:9858670
- gammaTub23C (gamma-Tubulin at 23C): γTub23C<bmps1> (P-stage) PMID:16415372
- H (Hairless): H<DA.hs> PMID:9347918; H<C3.hs> PMID:9347918
- hth (homothorax): hth<Meis1-P2> (ectopic, somatic clone) PMID:10704395
- kn (knot): kn<KN3> (ectopic) PMID:9383063; kn<KN1> (ectopic) PMID:9383063; kn<KN4> (ectopic) PMID:9383063; 1 more
- N (Notch): N<Ax-71d> PMID:2209462; N<Ax-59b> PMID:2209462; N<int.hs> (heat sensitive) PMID:8601489
- ptc (patched): ptc<Conf-1> PMID:19285058
- Su(fu) (Suppressor of fused): Su(fu)<LP> PMID:19285058

Further genes annotated to more specific terms (5):
- D (Dichaete)
- Dr (Drop)
- sc (scute)
- vg (vestigial)
- wg (wingless)

Identifier: FBbt:00004352
Synonyms: sensillum campaniformium of dorsal radius
Parent terms: is a wing campaniform sensillum; part of radial vein
Child terms with annotated genes: giant sensillum of the dorsal radius (1); campaniform sensillum of proximal dorsal radius (5); campaniform sensillum of dorsal radius Sc12 (3)
